Gene set: GOBP_NEURONAL_ION_CHANNEL_CLUSTERING
Species: Homo sapiens
Database: MSigDB 2026.2.Hs, GO biological process
Description: neuronal ion channel clustering
Exact source: GO:0045161

Members (14):
AGRN, CNTN2, CNTNAP2, DLG2, KCNB1, KCNIP2, LRRC7, MTCH1, MYOC, NDRG4, NRCAM, PICK1, SCLT1, SPTBN4
